GOMF_CREATINE_KINASE_ACTIVITY
Homo sapiens, MSigDB 2026.2.Hs, GO molecular function

creatine kinase activity

Exact source: GO:0004111

Members (6):
CKB, CKM, CKMT1A, CKMT1B, CKMT2, MAP4K4
